Gene class: Brain expression cluster 49: Hindbrain - Mixed function
Species: Homo sapiens
Database: Human Protein Atlas

Genes (266):
OPLAH, ENSG00000267952, GHDC, TMPRSS11F, USP14, IGFBP1, ANXA3, UBASH3B, LEMD1, RXRG, STEAP3, FERMT1, CALB2, TINAG, FAM110A, DDX43, ADAMTS2, MTMR4, MVK, PACSIN2, LSS, HDHD2, SPOCK2, OSBPL5, IGHD2OR15-2A,
PNPLA2, KCNMB1, SLC1A5, USB1, HOXC5, TUNAR, TSPAN2, CPNE9, TEC, TSHB, KCNH6, MVD, AP1S2, SLC7A1, NTPCR, TXK, HMGCS1, CDH7, MME, IGHD3OR15-3A, FOXP4, NAPG, RFX5, GLYATL1, ZNF648,
OMP, SP6, PTPN20, GOLGA8K, CAPN5, AKR1C1, ENSG00000289710, BDKRB2, HRNR, FAM163A, ARMC5, THOC6, TRMT2B, RSPO4, CCDC197, MRGPRE, MYC, MFNG, PTGES, CYP51A1, CAST, UGT3A2, RGPD1, THSD7B, MEI4,
MGMT, INSIG1, KCNK3, SMIM1, C22orf39, CCNQ, ADAMTS20, FDFT1, ANKS6, IGLON5, BCS1L, KCNS3, GTPBP3, KANK4, KCNH2, IGHD3OR15-3B, ACTC1, ZNF442, OR13C5, DHRS7, PCBP3, CCDC69, SEC14L6, NRTN, EGFLAM,
MANBA, CHST8, F10, VAPA, KLK4, CHP1, NDST4, MYBPC2, HCRTR2, MYZAP, POU4F2, FAM43A, GCOM1, WDFY1, ENSG00000285471, ESRRG, CAPN1, GNGT2, IDI1, ALX3, NBPF4, LDLR, NUB1, ARTN, PRPSAP1,
TNIP3, HPS1, GPR142, CSK, IGFBP3, UTRN, IRX2, SNTG2, SERPINB8, DEFB131A, ADAM33, FDPS, SIPA1L2, HOXC4, SLFN11, PLPP4, ZNF75D, ARHGEF16, REC8, CCDC137, CD8B2, ANGPT2, TRGV8, TRIM29, RPH3AL,
CT45A10, VGLL2, MMP15, SEMA3C, ALKAL1, NTAQ1, SPATC1, MCM2, MYBL1, CYP26B1, PCYT2, KRT18, NRG1, SIGIRR, TOM1, TMEM61, LOXL2, WDR11, MAGED2, TRAF2, CRACD, CARD10, TDRD9, ZC4H2, ADAMTSL2,
ADORA1, RPP25, CDH23, CIB4, RNF223, BLVRB, LY75, HOXC6, ZPLD1, ST8SIA2, EBP, DHCR7, NTRK1, DMKN, PDLIM2, TLL2, SAMD5, STBD1, DOK3, MSMO1, CRTAC1, BLTP2, HSPBAP1, SPNS2, SLC17A6,
NXPH2, MOCOS, ESYT1, RASGEF1B, BMP5, ZNF730, RBP3, ACD, TESMIN, IGHD2OR15-2B, HEATR5A, BARHL1, CYP2S1, KLK10, PLA2G4A, CUBN, GRIK1, BTNL9, DRGX, BUB3, GOLGA8H, FHDC1, INSRR, EIF4E2, PALM3,
HSD17B7, GBP6, PRKG2, IRX1, RFLNA, SULF2, PDCD6IP, TMEM120A, BMP2, IGLV6-57, ABCB4, EVPL, EPN3, RGPD3, DUSP23, TOM1L2, TRBV20-1, SDK2, LPIN2, ARHGAP24, PLA2G3, ST8SIA4, LRRN1, CHRM2, OR13C2,
TRADD, PRSS56, CD8B, HMCN1, BLACAT1, GCLM, PDRG1, TRBV20OR9-2, ANKRD36C, ACAT2, AQP3, EPS8, AQP7, SC5D, AKR1B1, ABTB3
